Organism: Homo sapiens
Source: KEA3, mentha library
Content: binding partners from mentha

Interacting proteins (13):
SPRY3, YY1, YWHAB, ARAF, HSP90AB1, SPRED2, SPRY4, SPRY1, HSP90AA1, SPRY2, SPRED1, PFKL, ABCB4

Kinase: TESK1 (testis associated actin remodelling kinase 1)
